Relations of Homo sapiens TEAD2 in curated interaction databases, through Pathway Commons

TEAD2 interacts with ABCF3 (IntAct/BioGRID) [PMID 25609649]; ADNP (IntAct/BioGRID) [PMID 25609649]; AKT1 (BioGRID) [PMID 28205554]; AMOT (DIP) [PMID 25751139]; AMOTL1 (DIP) [PMID 25751139]; AMOTL2 (DIP) [PMID 25751139]; ARID3B (IntAct/BioGRID) [PMID 25609649]; ARNT (BioGRID) [PMID 28205554]; ATF3 (IntAct/BioGRID) [PMID 25609649]; AURKA (BioGRID) [PMID 28205554]; BAZ1A (IntAct/BioGRID) [PMID 25609649]; BCL2L15 (IntAct/BioGRID) [PMID 25416956]; BECN1 (BioGRID) [PMID 28205554]; BTAF1 (IntAct/BioGRID) [PMID 25609649]; C14orf39 (IntAct/BioGRID) [PMID 32296183]; CASZ1 (IntAct/BioGRID) [PMID 25609649]; CCDC85C (DIP) [PMID 25751139]; CCND2 (BioGRID) [PMID 28205554]; CDC27 (IntAct/BioGRID) [PMID 25609649]; CDK4 (BioGRID) [PMID 28205554]; CDK6 (BioGRID) [PMID 28205554]; CDKN2A (BioGRID) [PMID 28205554]; CDKN2B (BioGRID) [PMID 28205554]; CHAF1A (IntAct/BioGRID) [PMID 25609649]; CHAF1B (IntAct/BioGRID) [PMID 25609649].
TEAD2 interacts with CHD1L (IntAct/BioGRID) [PMID 25609649]; CHD4 (IntAct/BioGRID) [PMID 25609649]; DACH1 (BioGRID) [PMID 28205554]; DCUN1D5 (IntAct/BioGRID) [PMID 25609649]; DDX39A (IntAct/BioGRID) [PMID 25609649]; DLX5 (IntAct/BioGRID) [PMID 25609649]; ELAVL1 (BioGRID) [PMID 19322201]; EPHA2 (BioGRID) [PMID 28205554]; FGFR4 (BioGRID) [PMID 28205554]; FLOT1 (IntAct/BioGRID) [PMID 35140242]; FLOT2 (IntAct/BioGRID) [PMID 35140242]; FOXK2 (IntAct/BioGRID) [PMID 25609649]; FZR1 (BioGRID) [PMID 28205554]; GLIS1 (BioGRID) [PMID 28205554]; GLIS2 (BioGRID) [PMID 28205554]; GNG13 (IntAct/BioGRID) [PMID 32296183]; HELLS (IntAct/BioGRID) [PMID 25609649]; HGF (BioGRID) [PMID 28205554]; HIF1A (BioGRID) [PMID 28205554]; HIRA (IntAct/BioGRID) [PMID 28514442, 33961781]; HOXA10 (BioGRID) [PMID 25609649]; HOXB13 (IntAct/BioGRID) [PMID 25609649]; HOXB9 (BioGRID) [PMID 25609649]; HOXC13 (IntAct) [PMID 25609649]; HOXD13 (BioGRID) [PMID 25609649].
TEAD2 interacts with HSP90AA1 (BioGRID) [PMID 22939624]; HSP90AB1 (IntAct) [PMID 22939624]; HUWE1 (IntAct/BioGRID) [PMID 25609649]; INPP5A (IntAct/BioGRID) [PMID 32296183]; INTS3 (IntAct/BioGRID) [PMID 25609649]; KIF22 (IntAct/BioGRID) [PMID 25609649]; LATS1 (DIP) [PMID 25751139]; LATS2 (DIP/BioGRID) [PMID 25751139, 28205554]; LIN9 (IntAct/BioGRID) [PMID 25609649]; LMNA (BioGRID) [PMID 32344865]; LRRC41 (IntAct/BioGRID) [PMID 25609649]; LRWD1 (IntAct/BioGRID) [PMID 25609649]; MACROH2A1 (IntAct/BioGRID) [PMID 25609649]; MACROH2A2 (IntAct/BioGRID) [PMID 25609649]; MAP2K3 (BioGRID) [PMID 28205554]; MAP2K5 (BioGRID) [PMID 28205554]; MAP3K5 (BioGRID) [PMID 28205554]; MECP2 (IntAct/BioGRID) [PMID 25609649]; MOV10 (BioGRID) [PMID 22658674]; MPDZ (HPRD) [PMID 11358867]; MYBL2 (IntAct/BioGRID) [PMID 25609649]; MYC (BioGRID) [PMID 28205554]; NANOG (BioGRID) [PMID 26687479]; NCOA1 (BioGRID/HPRD) [PMID 10934189]; NEDD4 (BioGRID) [PMID 19953087].
TEAD2 interacts with NFATC1 (IntAct/BioGRID) [PMID 25609649]; NFIC (BioGRID) [PMID 28205554]; NR2F1 (IntAct/BioGRID) [PMID 25609649]; NR2F2 (IntAct/BioGRID) [PMID 25609649]; NR3C1 (IntAct/BioGRID) [PMID 25609649]; NSD3 (BioGRID) [PMID 28205554]; NXF1 (BioGRID) [PMID 22658674]; ORC2 (IntAct/BioGRID) [PMID 25609649]; ORC3 (IntAct/BioGRID) [PMID 25609649]; ORC4 (IntAct/BioGRID) [PMID 25609649]; PDS5A (IntAct/BioGRID) [PMID 25609649]; PHKA1 (BioGRID) [PMID 33961781]; POU2F1 (IntAct/BioGRID) [PMID 25609649]; POU2F2 (IntAct/BioGRID) [PMID 25609649]; PPP1CA (DIP) [PMID 25751139]; PRKAA1 (DIP) [PMID 25751139]; PRKAG1 (DIP) [PMID 25751139]; PTPN14 (DIP) [PMID 25751139]; RAF1 (BioGRID) [PMID 28205554]; RALY (IntAct/BioGRID) [PMID 25609649]; RASSF1 (BioGRID) [PMID 28205554]; RCC1 (BioGRID) [PMID 25609649]; RECQL (IntAct/BioGRID) [PMID 25609649]; RFC1 (IntAct/BioGRID) [PMID 28514442]; RUNX1 (IntAct/BioGRID) [PMID 32296183].
TEAD2 interacts with SAA2 (IntAct/BioGRID) [PMID 27107012]; SALL1 (IntAct/BioGRID) [PMID 25609649]; SATB1 (IntAct/BioGRID) [PMID 25609649]; SATB2 (IntAct/BioGRID) [PMID 25609649]; SMARCA1 (IntAct/BioGRID) [PMID 25609649]; SMARCA5 (IntAct/BioGRID) [PMID 25609649]; SMARCAL1 (IntAct/BioGRID) [PMID 25609649]; SMC1A (IntAct/BioGRID) [PMID 25609649]; SMC3 (IntAct/BioGRID) [PMID 25609649]; SMPD4 (IntAct/BioGRID) [PMID 25609649]; SOX3 (BioGRID) [PMID 28205554]; STK11 (BioGRID) [PMID 28205554]; SUGT1 (IntAct) [PMID 25036637]; SUPT16H (IntAct/BioGRID) [PMID 28514442, 33961781]; TBX2 (IntAct/BioGRID) [PMID 25609649]; TEAD1 (IntAct/DIP/BioGRID) [PMID 25751139, 28514442, 33961781]; TEAD3 (DIP) [PMID 25751139]; TEAD4 (IntAct/BioGRID) [PMID 26186194, 28514442, 33961781]; TERT (BioGRID) [PMID 28205554]; TFCP2 (IntAct/BioGRID) [PMID 25609649]; TGM1 (IntAct/BioGRID) [PMID 25609649]; TOP3B (BioGRID) [PMID 35748872]; TP53 (BioGRID) [PMID 28205554]; TP53BP2 (DIP) [PMID 25751139]; TRIM3 (IntAct/BioGRID) [PMID 25609649, 32296183].
TEAD2 interacts with TRIP12 (IntAct/BioGRID) [PMID 25609649]; TRPS1 (IntAct/BioGRID) [PMID 25609649]; UBN2 (IntAct/BioGRID) [PMID 28514442, 33961781]; USF2 (IntAct/BioGRID) [PMID 25416956]; USP11 (IntAct/BioGRID) [PMID 25609649]; VGLL1 (IntAct/BioGRID) [PMID 10518497, 32296183]; VGLL3 (IntAct/BioGRID) [PMID 32296183]; VGLL4 (IntAct/BioGRID) [PMID 32296183]; WBP2 (DIP) [PMID 25751139]; WWTR1 (IntAct/BioGRID) [PMID 25609649, 28514442, 32296183, 33961781]; YAP1 (IntAct/DIP/BioGRID/HPRD) [PMID 11358867, 20368466, 25751139, 25973055, 26578655, 28205554 and 4 more]; YWHAE (DIP) [PMID 25751139]; YWHAH (DIP) [PMID 25751139]; ZBTB20 (BioGRID) [PMID 33961781]; ZEB2 (IntAct/BioGRID) [PMID 25609649]; ZFHX4 (IntAct/BioGRID) [PMID 25609649]; ZIC2 (IntAct/BioGRID) [PMID 25609649]; ZNF536 (IntAct/BioGRID) [PMID 25609649].